# Progressive familial intrahepatic cholestasis type 4

Organism: Homo sapiens
Source: Orphanet rare diseases and associated genes

Associated genes (1):
- TJP2 (tight junction protein 2): disease-causing germline mutation(s), PMID:26983395 PMID:24614073

Identifier: ORPHA:480483
Parent terms: is a Progressive familial intrahepatic cholestasis
